# Adult Oligodendroglioma

Organism: Homo sapiens
Source: DisGeNET, all sources
Class: Neoplastic Process

Score 0.3 or more (7):
IDH1, IDH2, DTX1, GDNF, HES1, HEY1, GFOD3P

Score below 0.1, mostly text-mined (147):
- TP53 (tumor protein p53)
- CIC (capicua transcriptional repressor)
- MGMT (O-6-methylguanine-DNA methyltransferase)
- BRAF (B-Raf proto-oncogene, serine/threonine kinase)
- EGFR (epidermal growth factor receptor)
- CDKN2A (cyclin dependent kinase inhibitor 2A)
- GFAP (glial fibrillary acidic protein)
- ATRX (ATRX chromatin remodeler)
- BCL2 (BCL2 apoptosis regulator)
- IGFBP2 (insulin like growth factor binding protein 2)
- TERT (telomerase reverse transcriptase)
- FUBP1 (far upstream element binding protein 1)
- CDKN2C (cyclin dependent kinase inhibitor 2C)
- CTNNB1 (catenin beta 1)
- GSTT1 (glutathione S-transferase theta 1)
- IL2 (interleukin 2)
- MBP (myelin basic protein)
- MKI67 (marker of proliferation Ki-67)
- NOS1 (nitric oxide synthase 1)
- NOS2 (nitric oxide synthase 2)
- NOTCH2 (notch receptor 2)
- PTEN (phosphatase and tensin homolog)
- VEGFA (vascular endothelial growth factor A)
- INA (internexin neuronal intermediate filament protein alpha)
- OLIG2 (oligodendrocyte transcription factor 2)
- BICRA (BRD4 interacting chromatin remodeling complex associated protein)
- MIB1 (MIB E3 ubiquitin protein ligase 1)
- BEX2 (brain expressed X-linked 2)
- MIR137 (microRNA 137)
- LOC110806263
- ACLY (ATP citrate lyase)
- ACTB (actin beta)
- AKT1 (AKT serine/threonine kinase 1)
- APC (APC regulator of Wnt signaling pathway)
- CA9 (carbonic anhydrase 9)
- CD34 (CD34 molecule)
- CDKN2B (cyclin dependent kinase inhibitor 2B)
- MAP3K8 (mitogen-activated protein kinase kinase kinase 8)
- CREB1 (cAMP responsive element binding protein 1)
- CSE1L (chromosome segregation 1 like)
- CSPG4 (chondroitin sulfate proteoglycan 4)
- DAP (death associated protein)
- DAPK1 (death associated protein kinase 1)
- DCX (doublecortin)
- DES (desmin)
- DNASE1 (deoxyribonuclease 1)
- ATN1 (atrophin 1)
- DSC3 (desmocollin 3)
- DYRK1A (dual specificity tyrosine phosphorylation regulated kinase 1A)
- EMP3 (epithelial membrane protein 3 (MAM blood group))
- ENO2 (enolase 2)
- EZH2 (enhancer of zeste 2 polycomb repressive complex 2 subunit)
- FGF2 (fibroblast growth factor 2)
- FGFR1 (fibroblast growth factor receptor 1)
- FLT1 (fms related receptor tyrosine kinase 1)
- AFF2 (ALF transcription elongation factor 2)
- FXN (frataxin)
- GLUL (glutamate-ammonia ligase)
- MSH6 (mutS homolog 6)
- H3-3A (H3.3 histone A)
- H3-3B (H3.3 histone B)
- HMGB1 (high mobility group box 1)
- HSPG2 (heparan sulfate proteoglycan 2)
- HTC2 (hypertrichosis 2 (generalized, congenital))
- TNC (tenascin C)
- IL2RB (interleukin 2 receptor subunit beta)
- ITGA2B (integrin subunit alpha 2b)
- LGALS1 (galectin 1)
- MET (MET proto-oncogene, receptor tyrosine kinase)
- MT-CO2 (mitochondrially encoded cytochrome c oxidase II)
- PDGFRA (platelet derived growth factor receptor alpha)
- PIK3CA (phosphatidylinositol-4,5-bisphosphate 3-kinase catalytic subunit alpha)
- PIK3CB (phosphatidylinositol-4,5-bisphosphate 3-kinase catalytic subunit beta)
- PIK3CD (phosphatidylinositol-4,5-bisphosphate 3-kinase catalytic subunit delta)
- PIK3CG (phosphatidylinositol-4,5-bisphosphate 3-kinase catalytic subunit gamma)
- PLG (plasminogen)
- POU3F1 (POU class 3 homeobox 1)
- PTAFR (platelet activating factor receptor)
- PTGS2 (prostaglandin-endoperoxide synthase 2)
- PTPN6 (protein tyrosine phosphatase non-receptor type 6)
- PTPRZ1 (protein tyrosine phosphatase receptor type Z1)
- RAC1 (Rac family small GTPase 1)
- REST (RE1 silencing transcription factor)
- SLC1A1 (solute carrier family 1 member 1)
- SLC9A1 (solute carrier family 9 member A1)
- SMARCA2 (SWI/SNF related BAF chromatin remodeling complex subunit ATPase 2)
- SMARCA4 (SWI/SNF related BAF chromatin remodeling complex subunit ATPase 4)
- SNCB (synuclein beta)
- STAR (steroidogenic acute regulatory protein)
- SULT1E1 (sulfotransferase family 1E member 1)
- SULT2A1 (sulfotransferase family 2A member 1)
- SYP (synaptophysin)
- CNTN2 (contactin 2)
- TNF (tumor necrosis factor)
- TP73 (tumor protein p73)
- TYK2 (tyrosine kinase 2)
- UGT8 (UDP glycosyltransferase 8)
- VIM (vimentin)
- ZAP70 (zeta chain of T cell receptor associated protein kinase 70)
- BTG2 (BTG anti-proliferation factor 2)
- LHX3 (LIM homeobox 3)
- H3C1 (H3 clustered histone 1)
- H3C4 (H3 clustered histone 4)
- H3C3 (H3 clustered histone 3)
- H3C6 (H3 clustered histone 6)
- H3C11 (H3 clustered histone 11)
- H3C8 (H3 clustered histone 8)
- H3C12 (H3 clustered histone 12)
- H3C10 (H3 clustered histone 10)
- H3C2 (H3 clustered histone 2)
- CUL3 (cullin 3)
- TSC22D1 (TSC22 domain family member 1)
- H3C7 (H3 clustered histone 7)
- GDF15 (growth differentiation factor 15)
- RIMS2 (regulating synaptic membrane exocytosis 2)
- LRIG2 (leucine rich repeats and immunoglobulin like domains 2)
- CCNO (cyclin O)
- MRPL28 (mitochondrial ribosomal protein L28)
- MXD4 (MAX dimerization protein 4)
- IGF2BP3 (insulin like growth factor 2 mRNA binding protein 3)
- NES (nestin)
- ARPP21 (cAMP regulated phosphoprotein 21)
- HPSE (heparanase)
- SUB1 (SUB1 regulator of transcription)
- MYT1L (myelin transcription factor 1 like)
- POT1 (protection of telomeres 1)
- LRIG1 (leucine rich repeats and immunoglobulin like domains 1)
- LATS2 (large tumor suppressor kinase 2)
- GLS2 (glutaminase 2)
- NXT1 (nuclear transport factor 2 like export factor 1)
- NT5C (5', 3'-nucleotidase, cytosolic)
- WT1-AS (WT1 antisense RNA)
- ATAD2B (ATPase family AAA domain containing 2B)
- KIAA1549 (KIAA1549)
- BCAN (brevican)
- PARVG (parvin gamma)
- SOX17 (SRY-box transcription factor 17)
- DERL1 (derlin 1)
- ARHGAP24 (Rho GTPase activating protein 24)
- MTDH (metadherin)
- MAL2 (mal, T cell differentiation protein 2)
- CITED4 (Cbp/p300 interacting transactivator with ED-rich tail 4)
- TBATA (thymus, brain and testes associated)
- TSPAN33 (tetraspanin 33)
- DUX4 (double homeobox 4)
- H3P9 (H3 histone pseudogene 9)
- H3P10 (H3 histone pseudogene 10)

UMLS: C0279070
